Abnormal Semilunar Valve Morphology MP:0002746
Mus musculus, Enrichr library MGI Mammalian Phenotype Level 4 2024

Set type: genes associated with a phenotype
Resource: http://www.informatics.jax.org/

Genes (21):
Foxc1, Tbx1, Sox4, Hectd1, Ssr1, Cyp26b1, Tgfb2, Lbx1, Ackr3, Tbc1d32, Tll1, Bmpr2, Nfatc1, Egfr, Ntf3, Hey2, Hspg2, Hbegf, Brd2, Phc1, Sh3pxd2a
